# Helminthiasis

Organism: Homo sapiens
Source: Enrichr library Rare Diseases GeneRIF Gene Lists
Set type: genes associated with a disease
Resource: https://www.ncbi.nlm.nih.gov/gene/about-generif

Genes (51):
ARG1, BCL2L1, CEACAM1, DAO, ERBB2, FLT4, FOXC2, GSTM1, GSTM3, GSTP1, GSTT1, HAVCR2, HIF1A, HMOX1, HYAL1, IL10, IL13, IL13RA2, IL17A, IL19, IL24, IL27, IL33, IL37, IL4,
IL6, IL9, KRT19, MBL2, MIR210, MIR96, MMP2, MMP9, NFKB1, NOS3, PDCD1, POSTN, PRDX6, S100A9, SPP1, ST2, STAT6, TACSTD2, TGFB1, TLR2, TLR4, TLR7, TNF, TYRO3, UCA1,
VEGFA
